# Herpes simplex encephalitis

Organism: Homo sapiens
Source: Enrichr library Rare Diseases GeneRIF ARCHS4 Predictions
Set type: genes associated with a disease
Resource: https://www.ncbi.nlm.nih.gov/gene/about-generif

Genes (200):
HCK IFNGR2 CYBA NINJ1 SRC PLEKHO1 NCF2 IL4R IRF7 CD68 ANXA11 THEMIS2 CTSZ ELL LCP2 IRF5 PIM3 ICAM1 TLR8 SLC15A3 ARHGAP45 MAPKAPK2 TRAF1 VASP SUN2
CD40 CEBPB ADGRE5 AOAH CTSS ACSL1 TCIRG1 PSAP ELF4 GMIP MPEG1 UNC93B1 TLN1 RHOG IRF1 SBNO2 PML TRIM25 EHBP1L1 NFKB1 ARHGAP30 RELB CCRL2 PLEKHO2 STAT6
ISY1-RAB43 SOCS3 EHD1 OAS1 IFIT2 LITAF PIK3R5 TAP1 HLA-E SMAP2 GRINA LCP1 GRN SIRPA GPR132 GAK FGR EFHD2 ADGRE2 SECTM1 TMEM127 SIGLEC1 LILRB3 C5AR1 HLA-C
MOB3C CASP5 CMPK2 PARP10 PIK3AP1 MYO9B GRK2 LSP1 RIN3 SLC2A6 IL1RN ARHGEF2 IL10RA NCF1 LAMP1 SQOR CD274 OASL PRKCD APOBR GNAI2 TLR2 RSAD2 TNFRSF14 PLAUR
RPS6KA1 LRP10 CHMP4B CSF2RB IRF9 MGAT1 SH3BP1 MYD88 TGFB1 OAS2 ZC3H12A PPP1R18 SPI1 AP5B1 GBP2 MAN2B1 ARRB2 CSK PTAFR OGFR CYTH4 EMILIN2 MAP2K3 BCL3 NFKB2
HLA-B DHX58 ARHGAP4 LAPTM5 LYN LILRB1 NOD2 TICAM1 LGALS9 CD4 TLR4 GPR84 NLRC5 IFIT3 VSIR TYMP TNFRSF1B TNFAIP2 TOM1 NCF1B LILRB2 STK40 MVP ARAP1 CCR5
PARP12 WAS NCF1C RNF19B STX11 GBP1 APOL3 HCLS1 RAPGEF1 NFKBIE SLC43A2 MX1 PILRA ARHGAP27 LILRA6 ITGAX GPSM3 SIGLEC9 FCGRT LILRB4 NADK IFI35 RASSF5 OSCAR HELZ2
PFKFB3 AMPD3 IFI30 GRAMD1A CCR1 TNIP1 SLAMF7 STXBP2 PARP14 ADAM8 ADORA2A HLA-A MSC RAB35 IFIH1 EPSTI1 PTPN6 CYTH1 PLCB2 FMNL1 MX2 CD53 MYO1G TYK2 LILRA3
